Disease: Hennekam syndrome
Species: Homo sapiens
Database: GenCC gene-disease validity submissions
Identifier: MONDO:0016256

Genes (4):
- ADAMTS3 (ADAM metallopeptidase with thrombospondin type 1 motif 3): supportive (autosomal recessive, Orphanet) PMID:28985353
- CCBE1 (collagen and calcium binding EGF domains 1): supportive (autosomal recessive, Orphanet) PMID:19935664
- FAT4 (FAT atypical cadherin 4): supportive (autosomal recessive, Orphanet) PMID:24913602
- FBXL7 (F-box and leucine rich repeat protein 7): limited (autosomal recessive, PanelApp Australia) PMID:31633297
